microRNA set: response to leucine
Species: Homo sapiens
Database: miEAA, miRPathDB GO Biological process mature

microRNAs (3):
hsa-miR-34c-5p, hsa-miR-425-3p, hsa-miR-449a
